# TG(22:1(13Z)/22:1(13Z)/24:1(15Z))

Organism: Homo sapiens
Source: Harmonizome dataset HMDB Metabolites of Enzymes
Set type: metabolite
Association: protein-metabolite associations by manual literature curation
Measurement: association by literature curation

Genes (34):
- APOA1 (apolipoprotein A1)
- APOA4 (apolipoprotein A4)
- APOA5 (apolipoprotein A5)
- APOB (apolipoprotein B)
- APOC3 (apolipoprotein C3)
- APOE (apolipoprotein E)
- CD36 (CD36 molecule (CD36 blood group))
- CEL (carboxyl ester lipase)
- CES1 (carboxylesterase 1)
- CETP (cholesteryl ester transfer protein)
- CPT1A (carnitine palmitoyltransferase 1A)
- CPT1B (carnitine palmitoyltransferase 1B)
- CPT2 (carnitine palmitoyltransferase 2)
- DGAT1 (diacylglycerol O-acyltransferase 1)
- DGAT2 (diacylglycerol O-acyltransferase 2)
- LIPA (lipase A, lysosomal acid type)
- LIPC (lipase C, hepatic type)
- LIPE (lipase E, hormone sensitive type)
- LIPF (lipase F, gastric type)
- LIPG (lipase G, endothelial type)
- LPL (lipoprotein lipase)
- MGLL (monoglyceride lipase)
- MOGAT1 (monoacylglycerol O-acyltransferase 1)
- MOGAT2 (monoacylglycerol O-acyltransferase 2)
- MOGAT3 (monoacylglycerol O-acyltransferase 3)
- MTTP (microsomal triglyceride transfer protein)
- P4HB (prolyl 4-hydroxylase subunit beta)
- PLB1 (phospholipase B1)
- PNLIP (pancreatic lipase)
- PNLIPRP1 (pancreatic lipase related protein 1)
- PNLIPRP2 (pancreatic lipase related protein 2 (gene/pseudogene))
- PNPLA3 (patatin like domain 3, 1-acylglycerol-3-phosphate O-acyltransferase)
- PNPLA4 (patatin like domain 4, phospholipase and triacylglycerol lipase)
- SLC27A1 (solute carrier family 27 member 1)

Link: http://www.hmdb.ca/metabolites/HMDB51630
